Gene set: Acetaminophen
Species: Homo sapiens
Database: Harmonizome dataset DrugBank Drug Targets
Link: http://www.drugbank.ca/drugs/DB00316
Set type: drug
Association: protein-drug associations by manual literature curation
Measurement: association by literature curation

Genes (22):
ABCB1, CYP1A1, CYP1A2, CYP2A6, CYP2C8, CYP2C9, CYP2D6, CYP2E1, CYP3A4, NAT2, PTGS1, PTGS2, SLC22A6, SULT1A1, SULT1A3, SULT1E1, SULT2A1, UGT1A1, UGT1A10, UGT1A6, UGT1A9, UGT2B15
